Organism: Homo sapiens
Source: Probes & Drugs

Targets (7):
- GRIN1 (glutamate ionotropic receptor NMDA type subunit 1): biochemical pActivity 4.53; cellular pActivity 7.17
- GRIN3A (glutamate ionotropic receptor NMDA type subunit 3A): biochemical pActivity 8.1
- GRIN2D (glutamate ionotropic receptor NMDA type subunit 2D): biochemical pActivity 8.1
- GRIN2B (glutamate ionotropic receptor NMDA type subunit 2B): biochemical pActivity 4.53; cellular pActivity 7.17
- GRIN2A (glutamate ionotropic receptor NMDA type subunit 2A): biochemical pActivity 6.57; cellular pActivity 8.27
- GRIN2C (glutamate ionotropic receptor NMDA type subunit 2C): biochemical pActivity 8.1
- GRIN3B (glutamate ionotropic receptor NMDA type subunit 3B): biochemical pActivity 8.1

Compound: PEAQX
